# peptidyl-lysine modification

Organism: Homo sapiens
Source: Harmonizome dataset GO Biological Process Annotations 2025
Set type: biological process
Association: gene-biological process associations from curated gene annotations
Measurement: association by literature curation

The modification of peptidyl-lysine. (Gene Ontology, GO_0018205)

Genes (86):
SENP1 EYA1 HDAC7 TRPM4 LOX STX1A SMC6 SLF2 HDAC9 PLOD1 PLOD2 ZMIZ2 HDAC4 KAT5 NNAT PIAS4 DOHH CDKN2A MDM2 PIAS1 UBA2 P3H4 SUMO1 SENP5 LIPT2
EEF1AKMT1 SUMO4 BLOC1S1 KIAA1586 NSMCE1 SENP6 ESCO1 TOPORS SENP7 RANBP2 EEF1AKMT3 METTL21C ZBED1 DHPS EEF1AKMT2 EID3 PIAS3 P3H3 SIRT3 KAT2B SUMO2 METTL21A IFIH1 SLF1 VCPKMT
GCSH PML NSMCE3 NDUFAB1 CBX4 RANGAP1 SMC5 SENP2 ATP7A PIAS2 SIRT1 ZMIZ1 IVL SIRT2 UHRF2 UBE2I BCL11A VSIG2 ZNF451 SAE1 NSMCE2 SENP3 TRIM28 ATPSCKMT SIRT5
VPS33B PLOD3 NSMCE4A LOXL3 HINT1 LOXL2 VIPAS39 EGR2 SIRT4 USPL1 TRIM27

Link: http://amigo.geneontology.org/amigo/term/GO:0018205
